Organism: Sus scrofa
Source: Gene Ontology annotations
Aspect: molecular function
Evidence codes: IBA biological aspect of ancestor; IEA electronic annotation; ISS sequence or structural similarity

Genes annotated directly (4):
- CRYZ (crystallin zeta): enables, ISS; IBA
- CYBB (cytochrome b-245 beta chain): enables, IEA; ISS
- DUOX1 (dual oxidase 1): enables, IEA; ISS
- QDPR (quinoid dihydropteridine reductase): enables, IBA

Genes annotated directly: enables, IEA (8):
- CBR3 (carbonyl reductase 3)
- DECR1 (2,4-dienoyl-CoA reductase 1)
- DUS2 (dihydrouridine synthase 2)
- GRHPR (glyoxylate and hydroxypyruvate reductase)
- HMGCR (3-hydroxy-3-methylglutaryl-CoA reductase)
- KCNAB1 (potassium voltage-gated channel subfamily A regulatory beta subunit 1)
- MTRR (5-methyltetrahydrofolate-homocysteine methyltransferase reductase)
- NDOR1

GO term: NADPH binding
Binding to the reduced form, NADPH, of nicotinamide-adenine dinucleotide phosphate, a coenzyme involved in many redox and biosynthetic reactions.
Identifier: GO:0070402
Synonyms: NADP (reduced) binding; reduced NADP binding; reduced nicotinamide adenine dinucleotide phosphate binding
Parent terms: is a anion binding; is a NADP binding
